GRPEL2
Homo sapiens, miEAA, miRTarBase mature

microRNAs (124):
hsa-let-7a-5p hsa-let-7b-5p hsa-let-7c-5p hsa-let-7d-5p hsa-let-7e-5p hsa-let-7f-5p hsa-let-7g-5p hsa-let-7i-5p hsa-miR-106b-5p hsa-miR-1245a hsa-miR-1257 hsa-miR-1277-5p hsa-miR-1295b-3p hsa-miR-16-2-3p hsa-miR-16-5p hsa-miR-17-5p hsa-miR-1911-5p hsa-miR-195-3p hsa-miR-196a-5p hsa-miR-196b-5p hsa-miR-200a-5p hsa-miR-200b-5p hsa-miR-20a-5p hsa-miR-20b-5p hsa-miR-21-5p
hsa-miR-2116-5p hsa-miR-22-5p hsa-miR-224-5p hsa-miR-30a-5p hsa-miR-3125 hsa-miR-375-3p hsa-miR-3908 hsa-miR-3916 hsa-miR-3941 hsa-miR-3942-5p hsa-miR-410-3p hsa-miR-4255 hsa-miR-4257 hsa-miR-4458 hsa-miR-4490 hsa-miR-4496 hsa-miR-4499 hsa-miR-4500 hsa-miR-4517 hsa-miR-466 hsa-miR-4672 hsa-miR-4677-5p hsa-miR-4697-3p hsa-miR-4703-5p hsa-miR-4747-3p
hsa-miR-4766-3p hsa-miR-4777-5p hsa-miR-4803 hsa-miR-497-3p hsa-miR-5011-5p hsa-miR-518d-5p hsa-miR-518e-5p hsa-miR-518f-5p hsa-miR-519a-5p hsa-miR-519b-5p hsa-miR-519c-5p hsa-miR-519d-3p hsa-miR-520c-5p hsa-miR-520g-5p hsa-miR-522-5p hsa-miR-523-5p hsa-miR-526a-5p hsa-miR-548a-5p hsa-miR-548aa hsa-miR-548ab hsa-miR-548ac hsa-miR-548ad-5p hsa-miR-548ae-5p hsa-miR-548ak hsa-miR-548am-5p
hsa-miR-548ap-3p hsa-miR-548ap-5p hsa-miR-548aq-5p hsa-miR-548ar-5p hsa-miR-548as-5p hsa-miR-548au-5p hsa-miR-548ay-5p hsa-miR-548b-5p hsa-miR-548bb-3p hsa-miR-548bb-5p hsa-miR-548c-5p hsa-miR-548d-3p hsa-miR-548d-5p hsa-miR-548h-3p hsa-miR-548h-5p hsa-miR-548i hsa-miR-548j-5p hsa-miR-548n hsa-miR-548o-5p hsa-miR-548t-3p hsa-miR-548w hsa-miR-548y hsa-miR-548z hsa-miR-5579-3p hsa-miR-559
hsa-miR-5680 hsa-miR-580-5p hsa-miR-582-3p hsa-miR-590-5p hsa-miR-595 hsa-miR-6073 hsa-miR-615-3p hsa-miR-621 hsa-miR-624-5p hsa-miR-655-5p hsa-miR-6768-5p hsa-miR-6847-5p hsa-miR-6859-5p hsa-miR-6882-5p hsa-miR-7158-5p hsa-miR-758-3p hsa-miR-802 hsa-miR-8062 hsa-miR-8079 hsa-miR-8485 hsa-miR-889-3p hsa-miR-93-5p hsa-miR-95-5p hsa-miR-98-5p
